Boomerang dysplasia
Caenorhabditis elegans, Alliance of Genome Resources disease annotations

An osteochondrodysplasia that is characterized by severe dwarfism, dislocated joints, club feet, distinctive facies and dysplastic tubular bones with boomerang-like bowing, has material basis in heterozygous mutation in the FLNB gene on chromosome 3p14.

Identifier: DOID:0050680
Synonyms: boomerang-like skeletal dysplasia; dwarfism with short, bowed, rigid limbs and characteristic facies; Piepkorn dysplasia
Parent terms: is a osteochondrodysplasia; is a Facies; is a Dwarfism
Evidence codes: IEA electronic annotation

Associated genes (1):
- fln-1 (Calponin-homology (CH) domain-containing protein;FiLamiN (actin binding protein) homolog): implicated via orthology, IEA based on FLNB (Hsa)
